Organism: Homo sapiens
Source: Enrichr library PFOCR Pathways 2023
Set type: genes read from a pathway figure of a published paper
Resource: https://pfocr.wikipathways.org/

Genes (21):
- CFTR (CF transmembrane conductance regulator)
- MMP3 (matrix metallopeptidase 3)
- PPARG (peroxisome proliferator activated receptor gamma)
- MCL1 (MCL1 apoptosis regulator, BCL2 family member)
- PYGM (glycogen phosphorylase, muscle associated)
- AKT1 (AKT serine/threonine kinase 1)
- SIRT1 (sirtuin 1)
- MAPK1 (mitogen-activated protein kinase 1)
- MAPK3 (mitogen-activated protein kinase 3)
- PYGL (glycogen phosphorylase L)
- PTGS2 (prostaglandin-endoperoxide synthase 2)
- TNF (tumor necrosis factor)
- CDK2 (cyclin dependent kinase 2)
- AK1 (adenylate kinase 1)
- IGF1R (insulin like growth factor 1 receptor)
- HMGCR (3-hydroxy-3-methylglutaryl-CoA reductase)
- PLA2G4A (phospholipase A2 group IVA)
- PPARA (peroxisome proliferator activated receptor alpha)
- MAK (male germ cell associated kinase)
- KDR (kinase insert domain receptor)
- CDK6 (cyclin dependent kinase 6)

Set: PMC8052156 F6
Study: PMC8052156
